Organism: Saccharomyces cerevisiae S288C
Source: Gene Ontology annotations
Aspect: biological process
Evidence codes: IBA biological aspect of ancestor; IMP mutant phenotype

Genes annotated directly (1):
- GDT1 (putative ribosome biosynthesis protein GDT1): involved in, IMP PMID:27075443; IBA

GO term: Golgi calcium ion homeostasis
Any process involved in the maintenance of an internal steady state of calcium ions within the Golgi apparatus of a cell or between the Golgi and its surroundings.
Identifier: GO:0032468
Synonyms: calcium ion homeostasis in Golgi; Golgi calcium ion concentration regulation; regulation of calcium ion concentration in Golgi; regulation of Golgi calcium ion concentration
Parent terms: is a intracellular calcium ion homeostasis
